Organism: Bos taurus
Source: Gene Ontology annotations
Aspect: biological process
Evidence codes: IBA biological aspect of ancestor; IDA direct assay; IEA electronic annotation; ISS sequence or structural similarity

Genes annotated directly (6):
- ABCA4 (ATP binding cassette subfamily A member 4): involved in, IDA PMID:22735453; IDA PMID:24707049; IEA
- ALDH8A1 (aldehyde dehydrogenase 8 family member A1): involved in, IEA; ISS
- BCO1 (beta-carotene oxygenase 1): involved in, IBA; IEA
- BCO2 (beta-carotene oxygenase 2): involved in, IBA
- DHRS4 (dehydrogenase/reductase 4): involved in, IBA
- RPE65 (retinoid isomerohydrolase RPE65): involved in, IBA

Genes annotated directly: involved in, IEA (5):
ALDH1A3 CYP1B1 RDH10 RDH13 SDR16C5

GO term: retinal metabolic process
The chemical reactions and pathways involving retinal, a compound that plays an important role in the visual process in most vertebrates. In the retina, retinal combines with opsins to form visual pigments. Retinal is one of the forms of vitamin A.
Identifier: GO:0042574
Synonyms: retinal metabolism; retinaldehyde metabolic process; retinaldehyde metabolism
Parent terms: is a retinoid metabolic process; is a aldehyde metabolic process; is a olefinic compound metabolic process
